Organism: Homo sapiens
Source: ChEA3 tissue library, colon
Content: genes co-expressed with the factor in samples of this tissue

Co-expressed genes (300):
GPRASP1, RCOR3, GOLGA8J, ZNF266, RBM43, GSAP, CLEC4E, PDE1B, GOLGA8N, CLEC2D, AMY2B, IPCEF1, NCKAP1L, ITK, ARHGEF6, TCEANC, FNBP1, EZH1, DOCK8, ZNF548, PRKCE, ZNF549, GPR141, ERMN, ZNF211,
POGZ, PDE7A, SATB1, CDH23, AGO4, MYO18A, ST8SIA4, SEPTIN6, PTGIR, ZNF274, RP11-492D6.3, DOK6, CARD8, CTC-359D24.3, RBM6, CELF2, ARHGAP15, STAT5B, NPHP3, MPHOSPH8, CD200R1, MAN1C1, GIT2, NAIP, MKNK1,
ZNF83, PAN3, CLK1, MX2, PRKCB, ZNF671, CSAD, CERKL, ZNF662, RGS2, DENND3, PARP6, AHSA2P, SMPX, TNFSF14, NLRC3, CD84, BCL11A, ITPKB, CYLD, HACD4, DOCK2, C3orf70, USP32P2, KLF12,
FGD2, GPLD1, GAB3, SSH2, GABBR1, SP100, FCRL2, GAS7, IKZF1, ZNF117, SETDB2, PIK3IP1, PATL2, TNFAIP8, ZNF224, TMEM156, SRL, GPR171, SLC15A2, TTC16, PNRC1, FCRL1, ITPR1, TLR10, MTSS1,
NF1P9, AKNA, TRIM22, RPL32P3, NHSL2, TRIM58, DNAAF9, SUMO4, NPAS4, NLRP1, CLK4, MOB3A, FCRL3, GRIPAP1, IKZF3, PEAK3, ZNF154, BRD7P4, RCSD1, TRIM52, ZFP28, CTD-2207O23.3, MAU2, PTPRC, LUC7L,
GHR, RNASE10, PLEKHO1, SHMT1P1, SETDB1, MARF1, DCAF8, WIPF1, SRSF5, TLR6, NIBAN3, TESPA1, OR6R2P, DOCK11, NIBAN1, CROCCP3, TMEM154, CLEC7A, BTLA, EEF1A1P31, THUMPD3P1, CUX2, TUBE1, TENM1, KCNA2,
NPIPB4, PIK3R5, DLG2, RASSF2, SP110, LAT2, ZEB2, USP15, NFATC2, SLC2A11, PCDHGA1, TTLL3, CLK3, RP5-892F13.2, MC5R, SEMA4D, CTD-2158P22.1, RRN3P1, SPMIP8, MYO9B, JAK3, TRAF5, VAV1, PHC1, SEPHS1P6,
ACAP1, BANF1P3, SZT2, PRDM6, ZNF571, GDF10, RIPOR2, SLC25A45, DGKB, GOLGA8B, YPEL1, RP11-566K19.5, RP11-130L8.3, CPQ, TSSK3, N4BP2L1, SYNE3, BICRAL, CNOT6LP1, CD48, INTS3, ALPK1, TBC1D1, SAMHD1, PTGES3P1,
FOXO1, CLEC17A, MTMR10, HLA-DQA1, GPR18, BLZF2P, MAP3K12, PRELP, LPAR6, MDM4, PYHIN1, HCLS1, SLC12A9, PIK3CG, FBXO9, PLCB2, EVI2A, DOCK10, MAP4K1, PHF21A, DGKA, CIITA, LONRF2, PARVG, AAK1,
KLF7, IL6R, SPN, PPP1R3E, SEPTIN14, ZBTB44, ZNF486, LRRC37A2, RP11-455G16.1, PLXDC1, SLC12A6, CYRIA, CNTRL, SH3BGRL, ITGAL, GP1BB, ARRDC5, TSPOAP1, AFF3, AC013264.1, GOLGA8A, ETS1, RP11-564A8.8, SLC24A4, CD300LB,
RP11-473P24.2, SYNE1, WDR59, GVINP1, LMBR1L, RPGRIP1, MRNIP, CXCR4, TXNIP, AC016712.1, XAF1, CREB5, TAPT1, SLAMF6, EVL, RBM5, FCRLB, RP11-270C12.3, P2RY8, DDX17, SCIMP, CXorf65, DMTF1, DMGDH, RASGRP2,
SNX29, CREBBP, QKI, FYB1, CFLAR, TASL, IGF1R, LCP1, NCOA1, PTPN22, INPP5D, VNN3P, HECA, C10orf143, ZNF781, CD53, C16orf54, IHO1, RP11-231C18.3, ATXN7, DISC1, STARD9, SEC31B, BTK, TBC1D27P

Transcription factor: ZMAT1 (zinc finger matrin-type 1)
